# Cll Progression

Organism: Homo sapiens
Source: Harmonizome dataset DisGeNET Gene-Disease Associations
Set type: disease
Association: gene-disease associations curated from genetic association studies
Measurement: genetic association by data aggregation from genome-wide association and other genetic association studies

Genes (27):
- SF3B1 (splicing factor 3b subunit 1)
- SMYD3 (SET and MYND domain containing 3)
- AICDA (activation induced cytidine deaminase)
- BTK (Bruton tyrosine kinase)
- NOTCH1 (notch receptor 1)
- TCL1A (TCL1 family AKT coactivator A)
- IFNG (interferon gamma)
- FZD3 (frizzled class receptor 3)
- CTNNB1 (catenin beta 1)
- MUL1 (mitochondrial E3 ubiquitin protein ligase 1)
- ROCK2 (Rho associated coiled-coil containing protein kinase 2)
- TP53 (tumor protein p53)
- LYN (LYN proto-oncogene, Src family tyrosine kinase)
- TNF (tumor necrosis factor)
- CAV1 (caveolin 1)
- PRKN (parkin RBR E3 ubiquitin protein ligase)
- SMYD2 (SET and MYND domain containing 2)
- BIRC3 (baculoviral IAP repeat containing 3)
- TNFSF11 (TNF superfamily member 11)
- GNAS (GNAS complex locus)
- PLCG2 (phospholipase C gamma 2)
- TCL1B (TCL1 family AKT coactivator B)
- NCOA1 (nuclear receptor coactivator 1)
- MMP9 (matrix metallopeptidase 9)
- TNFRSF11A (TNF receptor superfamily member 11a)
- ZNF224 (zinc finger protein 224)
- CBLL2 (Cbl proto-oncogene like 2)

Link: https://www.disgenet.org/browser/0/1/0/C1740827
